# regulation of cell growth (GO:0001558)

Organism: Caenorhabditis elegans
Source: WormEnrichr library GO Biological Process AutoRIF
Set type: genes linked to the term through PubMed papers that mention both

Genes (29):
- aak-2 (5'-AMP-activated protein kinase catalytic subunit alpha-2)
- abf-3 (AntiBacterial Factor related)
- age-1 (Phosphatidylinositol 3-kinase age-1)
- clec-160 (C-type lectin domain-containing protein 160)
- daf-16 (Forkhead box protein O)
- daf-2 (Insulin-like receptor subunit beta;Protein kinase domain-containing protein;receptor protein-tyrosine kinase)
- daf-7 (Dauer larva development regulatory growth factor daf-7)
- dbl-1 (Protein dbl-1)
- dlk-1 (Mitogen-activated protein kinase kinase kinase dlk-1)
- egl-43 (Zinc finger protein egl-43)
- gld-1 (Female germline-specific tumor suppressor gld-1)
- lag-2 (Protein lag-2)
- lig-4 (DNA ligase IV)
- lin-3 (EGF-like domain-containing protein;Protein lin-3)
- lys-7 (Lysozyme-like protein 7)
- mec-4 (Degenerin mec-4)
- mes-1 (Protein mes-1)
- nhr-1 (Nuclear hormone receptor family member nhr-1;Nuclear receptor domain-containing protein)
- nhr-25 (Nuclear hormone receptor family member nhr-25)
- nhr-67 (Nuclear hormone receptor family member nhr-67)
- nsy-1 (Mitogen-activated protein kinase kinase kinase nsy-1;mitogen-activated protein kinase kinase kinase)
- rol-6 (Cuticle collagen rol-6)
- sek-1 (Dual specificity mitogen-activated protein kinase kinase sek-1)
- sir-2.1 (NAD-dependent protein deacetylase sir-2.1)
- skn-1 (BZIP domain-containing protein;Protein skinhead-1)
- sod-3 (Superoxide dismutase)
- spp-1 (Saposin B-type domain-containing protein)
- ssu-1 (Sulfotransferase ssu-1)
- unc-116 (Kinesin heavy chain)
